# Long palpebral fissure

Organism: Homo sapiens
Source: DisGeNET, all sources
Class: Finding

Score 0.3 or more (1):
- ACTG1 (actin gamma 1)

Score 0.1 to 0.3 (72):
- ACTB (actin beta)
- AGTR2 (angiotensin II receptor type 2)
- BRAF (B-Raf proto-oncogene, serine/threonine kinase)
- CAMK2G (calcium/calmodulin dependent protein kinase II gamma)
- CLCN4 (Cl-/H+ antiporter 4)
- DLG3 (discs large MAGUK scaffold protein 3)
- DMD (dystrophin)
- DVL1 (dishevelled segment polarity protein 1)
- DVL3 (dishevelled segment polarity protein 3)
- DYRK1A (dual specificity tyrosine phosphorylation regulated kinase 1A)
- ACSL4 (acyl-CoA synthetase long chain family member 4)
- FZD2 (frizzled class receptor 2)
- GDI1 (GDP dissociation inhibitor 1)
- HCFC1 (host cell factor C1)
- HNRNPK (heterogeneous nuclear ribonucleoprotein K)
- KRAS (KRas proto-oncogene, GTPase)
- MECP2 (methyl-CpG binding protein 2)
- ROR2 (ROR family WNT receptor 2)
- PAK3 (p21 (RAC1) activated kinase 3)
- PIK3R2 (phosphoinositide-3-kinase regulatory subunit 2)
- MAP2K1 (mitogen-activated protein kinase kinase 1)
- MAP2K2 (mitogen-activated protein kinase kinase 2)
- RAC1 (Rac family small GTPase 1)
- RPS6KA3 (ribosomal protein S6 kinase A3)
- SYP (synaptophysin)
- TBX2 (T-box transcription factor 2)
- TSPAN7 (tetraspanin 7)
- KDM6A (lysine demethylase 6A)
- WNT5A (Wnt family member 5A)
- ZNF711 (ZFX family zinc finger ZNF711)
- ZNF41 (zinc finger protein 41)
- KMT2D (lysine methyltransferase 2D)
- LZTR1 (leucine zipper like post translational regulator 1)
- USP9X (ubiquitin specific peptidase 9 X-linked)
- CCNK (cyclin K)
- ARHGEF6 (Rac/Cdc42 guanine nucleotide exchange factor 6)
- PIGL (phosphatidylinositol glycan anchor biosynthesis class L)
- FRMPD4 (FERM and PDZ domain containing 4)
- MED12 (mediator complex subunit 12)
- CLP1 (cleavage factor polyribonucleotide kinase subunit 1)
- MID2 (midline 2)
- IL1RAPL1 (interleukin 1 receptor accessory protein like 1)
- CNKSR2 (connector enhancer of kinase suppressor of Ras 2)
- IQSEC2 (IQ motif and Sec7 domain ArfGEF 2)
- ADNP (activity dependent neuroprotector homeobox)
- FTSJ1 (FtsJ RNA 2'-O-methyltransferase 1)
- PGAP2 (post-GPI attachment to proteins 2)
- PCLO (piccolo presynaptic cytomatrix protein)
- ANKRD11 (ankyrin repeat domain 11)
- OTUD6B (OTU deubiquitinase 6B)
- PIGV (phosphatidylinositol glycan anchor biosynthesis class V)
- GATAD2B (GATA zinc finger domain containing 2B)
- PCDH19 (protocadherin 19)
- KMT2C (lysine methyltransferase 2C)
- STEEP1 (STING1 ER exit protein 1)
- NXN (nucleoredoxin)
- UPF3B (UPF3B regulator of nonsense mediated mRNA decay)
- ROGDI (rogdi atypical leucine zipper)
- EHMT1 (euchromatic histone lysine methyltransferase 1)
- ALG13 (ALG13 UDP-N-acetylglucosaminyltransferase subunit)
- SLC9A7 (solute carrier family 9 member A7)
- PIGO (phosphatidylinositol glycan anchor biosynthesis class O)
- PIGY (phosphatidylinositol glycan anchor biosynthesis class Y)
- PGAP3 (post-GPI attachment to proteins phospholipase 3)
- RAB39B (RAB39B, member RAS oncogene family)
- ANTXR2 (ANTXR cell adhesion molecule 2)
- PTCHD1 (patched domain containing 1)
- ARX (aristaless related homeobox)
- PIGW (phosphatidylinositol glycan anchor biosynthesis class W)
- ZNF81 (zinc finger protein 81)
- USP27X (ubiquitin specific peptidase 27 X-linked)
- RNU4ATAC (RNA, U4atac small nuclear)

UMLS: C1849340
